negative regulation of centriole replication (GO:0046600)
Mus musculus, miEAA, GO Annotations indirect mature

microRNAs (2):
mmu-miR-30e-5p, mmu-miR-335-3p
